Curated Gene Ontology annotations of one organism
Evidence codes: EXP inferred from experiment; IDA direct assay; ISS sequence or structural similarity; NAS non-traceable author statement; TAS traceable author statement

2,4-diaminopentanoate dehydrogenase activity (molecular function, GO:0047530)
- ord (2,4-diaminopentanoate dehydrogenase): enables, IDA PMID:19251850

D-amino-acid oxidase activity (molecular function, GO:0003884)
- dao (D-amino-acid oxidase): enables, IDA PMID:25900453

L-glutamate dehydrogenase (NADP+) activity (molecular function, GO:0004354)
- gdhA (NADP-specific glutamate dehydrogenase): enables, ISS

S-methyl-5-thioadenosine phosphorylase activity (molecular function, GO:0017061)
- pgeF (Peptidoglycan editing factor PgeF): enables, ISS

acetyl-CoA C-acetyltransferase activity (molecular function, GO:0003985)
- ortB (2-amino-4-ketopentanoate thiolase beta subunit): enables, NAS PMID:19251850

acetylesterase activity (molecular function, GO:0008126)
- G9BY57 (Leaf-branch compost cutinase): enables, EXP PMID:22194294

adenosine deaminase activity (molecular function, GO:0004000)
- pgeF: enables, ISS

carboxylic ester hydrolase activity (molecular function, GO:0052689)
- MZ0003 (Carbohydrate esterase MZ0003): enables, IDA PMID:27433797

copper ion binding (molecular function, GO:0005507)
- pgeF: enables, IDA PMID:16740638

cutinase activity (molecular function, GO:0050525)
- G9BY57: enables, EXP PMID:22194294

oxidoreductase activity, acting on diphenols and related substances as donors, oxygen as acceptor (molecular function, GO:0016682)
- pgeF: enables, IDA PMID:16740638

protein homodimerization activity (molecular function, GO:0042803)
- pgeF: enables, IDA PMID:16740638

sulfinoalanine decarboxylase activity (molecular function, GO:0004782)
- undec1A (Cysteine/Cysteine sulfinic acid decarboxylase): enables, EXP PMID:29796005

trans-feruloyl-CoA synthase activity (molecular function, GO:0050563)
- FCS1 (Trans-feruloyl-CoA synthase FCS1): enables, EXP PMID:30802241

cytoplasm (cellular component, GO:0005737)
- dao: located in, ISS
- gdhA: located in, ISS

extracellular region (cellular component, GO:0005576)
- P85173 (Phosphate-binding protein): located in, EXP PMID:16531243

peptidoglycan-based cell wall (cellular component, GO:0009274)
- dao: located in, ISS

plasma membrane (cellular component, GO:0005886)
- Ga0307981_100051429 (Gasdermin bGSDM): located in, EXP PMID:35025633

L-glutamate biosynthetic process (biological process, GO:0097054)
- gdhA: involved in, ISS

amino acid catabolic process (biological process, GO:0009063)
- dao: involved in, IDA PMID:25900453

ornithine metabolic process (biological process, GO:0006591)
- ortB: involved in, TAS PMID:19251850
- ord: involved in, IDA PMID:19251850
- ortA (2-amino-4-ketopentanoate thiolase alpha subunit): involved in, TAS PMID:19251850

Organism: unidentified prokaryotic organism
